Organism: Schizosaccharomyces pombe
Source: Gene Ontology annotations
Aspect: cellular component
Evidence codes: TAS traceable author statement

Genes annotated directly (4):
- mst2: part of, TAS PMID:21289066
- nto1: part of, TAS PMID:21289066
- eaf6: part of, TAS PMID:21289066
- ptf2 (protein ptf2): part of, TAS PMID:21289066

GO term: Mst2 histone acetyltransferase complex
A protein complex that can catalyze the acetylation of lysine at position 14 in histone H3, and contains Mst2 as the catalytic subunit. In fission yeast, contains at least Mst2, Nto1, Ptf2, Ptf1 and Eaf6.
Identifier: GO:0036410
Synonyms: Mst2 complex; Mst2 H3K14 acetyltransferase complex; Mst2 histone H3K14 acetyltransferase complex
Parent terms: is a histone H3-K14 acetyltransferase complex
